REACTOME_SYNTHESIS_OF_WYBUTOSINE_AT_G37_OF_TRNA_PHE
Homo sapiens, MSigDB 2026.2.Hs, Reactome pathways

Synthesis of wybutosine at G37 of tRNA(Phe)

Exact source: R-HSA-6782861

Members (6):
TRMT5 TYW3 TYW2 LCMT2 TYW1 TYW5
